Set: ROHHAD
Species: Homo sapiens
Database: Enrichr library Rare Diseases AutoRIF Gene Lists
Set type: genes associated with a disease
Resource: https://amp.pharm.mssm.edu/geneshot/

Genes (14):
- SCD (stearoyl-CoA desaturase)
- HTR1A (5-hydroxytryptamine receptor 1A)
- TRIO (trio Rho guanine nucleotide exchange factor)
- OTP (orthopedia homeobox)
- TRH (thyrotropin releasing hormone)
- SMS (spermine synthase)
- HCRT (hypocretin neuropeptide precursor)
- PHOX2B (paired like homeobox 2B)
- MAPKAPK5 (MAPK activated protein kinase 5)
- HCRTR2 (hypocretin receptor 2)
- UBC (ubiquitin C)
- BDNF (brain derived neurotrophic factor)
- HCRTR1 (hypocretin receptor 1)
- RAI1 (retinoic acid induced 1)
